thiamine transport (GO:0015888)
Homo sapiens, miEAA, GO Annotations indirect mature

microRNAs (100):
hsa-let-7a-5p, hsa-let-7b-5p, hsa-let-7c-5p, hsa-let-7d-5p, hsa-let-7e-5p, hsa-let-7f-5p, hsa-let-7g-5p, hsa-let-7i-5p, hsa-miR-122-5p, hsa-miR-124-3p, hsa-miR-1273h-5p, hsa-miR-1296-3p, hsa-miR-1343-5p, hsa-miR-135a-5p, hsa-miR-135b-5p, hsa-miR-149-3p, hsa-miR-181a-5p, hsa-miR-181b-5p, hsa-miR-181c-5p, hsa-miR-181d-5p, hsa-miR-187-5p, hsa-miR-192-5p, hsa-miR-202-3p, hsa-miR-203b-3p, hsa-miR-215-5p,
hsa-miR-216a-5p, hsa-miR-216b-5p, hsa-miR-221-3p, hsa-miR-222-3p, hsa-miR-24-3p, hsa-miR-26b-5p, hsa-miR-30b-3p, hsa-miR-30c-1-3p, hsa-miR-30c-2-3p, hsa-miR-3122, hsa-miR-3124-3p, hsa-miR-3150a-3p, hsa-miR-3175, hsa-miR-330-3p, hsa-miR-3689a-3p, hsa-miR-3689b-3p, hsa-miR-3689c, hsa-miR-3689d, hsa-miR-371a-5p, hsa-miR-371b-5p, hsa-miR-372-5p, hsa-miR-373-5p, hsa-miR-3913-5p, hsa-miR-3929, hsa-miR-3941,
hsa-miR-4275, hsa-miR-4284, hsa-miR-4311, hsa-miR-4458, hsa-miR-4478, hsa-miR-4481, hsa-miR-4500, hsa-miR-450a-1-3p, hsa-miR-466, hsa-miR-4672, hsa-miR-4680-5p, hsa-miR-4687-5p, hsa-miR-4693-3p, hsa-miR-4698, hsa-miR-4722-5p, hsa-miR-4728-5p, hsa-miR-4745-5p, hsa-miR-4768-3p, hsa-miR-485-5p, hsa-miR-491-5p, hsa-miR-548v, hsa-miR-616-5p, hsa-miR-6165, hsa-miR-6513-5p, hsa-miR-665,
hsa-miR-6736-3p, hsa-miR-6763-5p, hsa-miR-6768-5p, hsa-miR-6779-5p, hsa-miR-6780a-5p, hsa-miR-6785-5p, hsa-miR-6787-3p, hsa-miR-6788-5p, hsa-miR-6799-5p, hsa-miR-6825-5p, hsa-miR-6851-5p, hsa-miR-6856-3p, hsa-miR-6883-5p, hsa-miR-6884-5p, hsa-miR-6888-5p, hsa-miR-7106-5p, hsa-miR-7158-3p, hsa-miR-7160-5p, hsa-miR-7162-3p, hsa-miR-8063, hsa-miR-887-5p, hsa-miR-890, hsa-miR-9-5p, hsa-miR-939-5p, hsa-miR-98-5p
